Organism: Homo sapiens
Source: GenCC gene-disease validity submissions

Genes (1):
- RFX7 (regulatory factor X7): strong (autosomal dominant, Labcorp Genetics (formerly Invitae)) PMID:25363768 PMID:28135719; strong (autosomal dominant, PanelApp Australia) PMID:33658631; moderate (autosomal dominant, G2P) PMID:25363760 PMID:25961944

Disease: intellectual developmental disorder, autosomal dominant 71, with behavioral abnormalities
Identifier: MONDO:0957228
